# ZHX1 (zinc fingers and homeoboxes 1)

Organism: Homo sapiens
Source: ChEA3 tissue library, cervix
Content: genes co-expressed with the factor in samples of this tissue

Co-expressed genes (300):
CCDC43, MTMR2, URI1, FAM199X, DIMT1, FERMT2, PRKAA1, RAD21, CBX3, ZNF146, UCHL5, KCTD3, SLC25A46, MTX2, CSDE1, CAAP1, HNRNPR, KIF5B, SS18, CRLS1, ZWILCH, HMGN1, C10orf88, PDIK1L, TCEA1,
RBM27, RFK, PSIP1, DSCC1, TOMM70, MTFR1, PYURF, CARNMT1, TRUB1, NCBP2, EBAG9, PPP4R3A, HNRNPA1, SNRNP48, PSMD5, SPDL1, CMPK1, RABEP1, ZFP91, GCSH, PRMT6, CAMSAP2, NIPA2, DDX1, CFL2,
SET, THAP12, UBA2, ABHD17B, DEPDC1, OPA1, ASB7, COPB1, DNM1L, MTERF3, SEPHS1, DNAJC25, MORF4L2, SMC3, SCRN3, LIN9, USP47, DCAF6, HMMR, RAD54B, RHEBP2, ZNF112, YES1, GLMN, TWF1,
PRPF40A, ERCC6L, MTREX, BTBD1, VMA21, CEP55, MINDY3, ARHGAP42, ISCA1, CCDC117, TMPO, NPM1, RFC3, LDHB, NCKAP1, AGPS, VAMP7, RP11-686D22.3, NCAPG, MBLAC2, RNF145, WASHC5, BUB3, VIRMA, SSX2IP,
INTS13, ZNF443, PKN2, PPAT, SLC25A12, NUP50, TMEM237, NUF2, AGL, PRKD3, PRRC1, KTN1, MAPK1, NUDT21, IKBIP, DSN1, ZBTB41, POLE2, HNRNPK, BBX, CDK1, MAP2K4, RWDD4, PGBD1, MORF4L1,
DRG1, RDH14, IPO8, ORC5, CENPA, CIP2A, ALKBH8, MARCHF5, USP1, ARMC1, FAM168B, GNAI1, COPB2, ANKRD46, TMEM263, CBX1, ARL5A, PAIP1, MTDH, ZBTB33, PPIAP3, FBXW2, GPSM2, ZFYVE9, ELP1,
NAE1, HSP90B2P, RP11-439L8.2, ZMPSTE24, WWC2, STARD7, FAM20B, PIERCE2, DHX15, ABCD3, PPIA, MZT1, GPD2, LGR4, ZBTB6, SLC9A6, DUS4L, SERBP1, TMX2P1, OTUD6B, ENAH, ATF1, MRPS35, HMGB3, DDIAS,
CNOT6, ROCK2, ARHGAP21, AK3, PCNA, ETAA1, DHFR, WWP1, HNRNPA3P12, ZNF770, PLAA, CHAC2, PDS5A, TMEM64, PAFAH1B1, EEF1A1P12, SKA3, EFCAB7, ACTL6A, GNG12, WDR43, CCZ1, GMPS, BBS10, FBXO28,
BCLAF1, SEC23A, MTX3, BAG2, NUCKS1, TRIM23, XPO1, C5orf22, CMAS, TPD52L1, GRAMD4P7, HNRNPA1P27, TSR1, GORAB, CAPRIN1, RNF139, FAR1, CSE1L, CKAP2, CENPQ, TCP1, KNSTRN, TTC8, WDCP, TM9SF3,
CDC7, KIF14, BIVM-ERCC5, CAND1, NCBP1, CACUL1, SPIN2B, EEF1A1P32, METTL4, DUT, UBA5, HNRNPA1P44, GOLPH3, TBL1XR1, RHEB, UBE2G1, REXO2, RAB3GAP2, UHMK1, SMARCAD1, NPM1P24, KLHL12, C5orf24, NDC80, KIF11,
RC3H2, RARS1, RFXAP, PPP1R3D, SUDS3, SKIC3, AC083899.3, FBXO5, MRPL3, PPP1CC, FBXO7, GRSF1, BUB1B, PRPSAP2, RP11-50D9.1, SRPK1, PLK4, TOPORS, CSNK1G3, EEF1A1P22, PUM2, VN1R83P, TAF2, ZFP1, ABHD10,
RP11-61N20.3, UTP15, RPRD1A, DEK, TTK, RP11-101E3.5, ANKIB1, NPM1P35, TCAIM, PCMTD2, SPIN1, RPL7AP4, RP11-692N5.2, CEP120, ZBTB14, FBN2, NDFIP2, CLNS1A, SMIM13, HNRNPA1P12, HNRNPA1P71, NDC1, IWS1, SMC6, EFR3A
